Organism: Homo sapiens
Source: miEAA, GO Annotations indirect mature

microRNAs (770):
hsa-let-7a-3p, hsa-let-7a-5p, hsa-let-7b-3p, hsa-let-7b-5p, hsa-let-7c-5p, hsa-let-7d-5p, hsa-let-7e-5p, hsa-let-7f-1-3p, hsa-let-7f-5p, hsa-let-7g-5p, hsa-let-7i-5p, hsa-miR-1-3p, hsa-miR-100-5p, hsa-miR-101-3p, hsa-miR-103a-3p, hsa-miR-105-5p, hsa-miR-106a-3p, hsa-miR-106a-5p, hsa-miR-106b-5p, hsa-miR-107, hsa-miR-10a-3p, hsa-miR-10a-5p, hsa-miR-10b-3p, hsa-miR-10b-5p, hsa-miR-1180-3p,
hsa-miR-1200, hsa-miR-1207-5p, hsa-miR-122-3p, hsa-miR-122-5p, hsa-miR-1227-3p, hsa-miR-1228-3p, hsa-miR-122b-3p, hsa-miR-1234-3p, hsa-miR-1237-3p, hsa-miR-124-3p, hsa-miR-1245a, hsa-miR-1247-3p, hsa-miR-1248, hsa-miR-1250-3p, hsa-miR-1251-3p, hsa-miR-1255a, hsa-miR-1255b-5p, hsa-miR-1257, hsa-miR-125a-3p, hsa-miR-125a-5p, hsa-miR-125b-5p, hsa-miR-1260b, hsa-miR-1261, hsa-miR-1265, hsa-miR-1267,
hsa-miR-127-5p, hsa-miR-1271-3p, hsa-miR-1272, hsa-miR-1273h-5p, hsa-miR-1275, hsa-miR-1277-5p, hsa-miR-128-3p, hsa-miR-1281, hsa-miR-1283, hsa-miR-1285-3p, hsa-miR-1288-5p, hsa-miR-129-5p, hsa-miR-1292-3p, hsa-miR-1295b-3p, hsa-miR-1297, hsa-miR-1304-3p, hsa-miR-1306-5p, hsa-miR-1307-3p, hsa-miR-130a-3p, hsa-miR-130a-5p, hsa-miR-130b-3p, hsa-miR-132-3p, hsa-miR-1322, hsa-miR-133a-3p, hsa-miR-1343-3p,
hsa-miR-1343-5p, hsa-miR-135a-5p, hsa-miR-136-5p, hsa-miR-139-3p, hsa-miR-139-5p, hsa-miR-141-5p, hsa-miR-142-3p, hsa-miR-142-5p, hsa-miR-143-5p, hsa-miR-144-3p, hsa-miR-1468-3p, hsa-miR-146a-5p, hsa-miR-146b-5p, hsa-miR-1470, hsa-miR-148a-5p, hsa-miR-148b-3p, hsa-miR-149-3p, hsa-miR-149-5p, hsa-miR-150-5p, hsa-miR-152-3p, hsa-miR-15b-5p, hsa-miR-16-2-3p, hsa-miR-16-5p, hsa-miR-17-5p, hsa-miR-181b-5p,
hsa-miR-181c-5p, hsa-miR-181d-5p, hsa-miR-1827, hsa-miR-183-5p, hsa-miR-185-5p, hsa-miR-186-3p, hsa-miR-186-5p, hsa-miR-187-5p, hsa-miR-188-3p, hsa-miR-18a-5p, hsa-miR-1909-5p, hsa-miR-190a-3p, hsa-miR-190a-5p, hsa-miR-190b-5p, hsa-miR-1914-5p, hsa-miR-1915-3p, hsa-miR-192-5p, hsa-miR-193b-3p, hsa-miR-195-3p, hsa-miR-196a-3p, hsa-miR-196a-5p, hsa-miR-197-3p, hsa-miR-197-5p, hsa-miR-1976, hsa-miR-198,
hsa-miR-199a-3p, hsa-miR-19a-3p, hsa-miR-19a-5p, hsa-miR-19b-1-5p, hsa-miR-19b-2-5p, hsa-miR-19b-3p, hsa-miR-202-3p, hsa-miR-204-5p, hsa-miR-205-3p, hsa-miR-205-5p, hsa-miR-206, hsa-miR-20a-5p, hsa-miR-20b-5p, hsa-miR-21-3p, hsa-miR-21-5p, hsa-miR-2113, hsa-miR-2115-3p, hsa-miR-2115-5p, hsa-miR-2116-3p, hsa-miR-2116-5p, hsa-miR-215-5p, hsa-miR-216a-3p, hsa-miR-216a-5p, hsa-miR-218-5p, hsa-miR-219a-2-3p,
hsa-miR-22-3p, hsa-miR-22-5p, hsa-miR-221-3p, hsa-miR-222-3p, hsa-miR-223-5p, hsa-miR-224-3p, hsa-miR-224-5p, hsa-miR-2276-5p, hsa-miR-2278, hsa-miR-23a-3p, hsa-miR-23b-3p, hsa-miR-23c, hsa-miR-24-3p, hsa-miR-2681-5p, hsa-miR-26a-5p, hsa-miR-26b-5p, hsa-miR-27a-3p, hsa-miR-27b-3p, hsa-miR-27b-5p, hsa-miR-298, hsa-miR-299-3p, hsa-miR-29b-3p, hsa-miR-300, hsa-miR-301a-3p, hsa-miR-301b-3p,
hsa-miR-302a-3p, hsa-miR-302b-3p, hsa-miR-302c-3p, hsa-miR-302d-3p, hsa-miR-302e, hsa-miR-3064-5p, hsa-miR-3074-5p, hsa-miR-30a-5p, hsa-miR-30b-3p, hsa-miR-30b-5p, hsa-miR-30c-1-3p, hsa-miR-30c-2-3p, hsa-miR-30c-5p, hsa-miR-30d-5p, hsa-miR-30e-5p, hsa-miR-31-3p, hsa-miR-3116, hsa-miR-3120-5p, hsa-miR-3121-3p, hsa-miR-3122, hsa-miR-3130-3p, hsa-miR-3132, hsa-miR-3133, hsa-miR-3135b, hsa-miR-3136-3p,
hsa-miR-3136-5p, hsa-miR-3138, hsa-miR-3140-3p, hsa-miR-3140-5p, hsa-miR-3143, hsa-miR-3144-5p, hsa-miR-3146, hsa-miR-3147, hsa-miR-3150a-3p, hsa-miR-3151-5p, hsa-miR-3155a, hsa-miR-3155b, hsa-miR-3163, hsa-miR-3167, hsa-miR-3175, hsa-miR-3176, hsa-miR-3185, hsa-miR-3186-5p, hsa-miR-3187-3p, hsa-miR-3187-5p, hsa-miR-3190-5p, hsa-miR-3191-3p, hsa-miR-3192-3p, hsa-miR-3199, hsa-miR-32-5p,
hsa-miR-320e, hsa-miR-323b-3p, hsa-miR-324-3p, hsa-miR-328-3p, hsa-miR-329-3p, hsa-miR-335-5p, hsa-miR-338-3p, hsa-miR-339-5p, hsa-miR-33a-3p, hsa-miR-33a-5p, hsa-miR-345-3p, hsa-miR-34a-5p, hsa-miR-34b-3p, hsa-miR-3609, hsa-miR-361-3p, hsa-miR-3613-3p, hsa-miR-3614-5p, hsa-miR-3616-5p, hsa-miR-3617-5p, hsa-miR-362-3p, hsa-miR-3620-3p, hsa-miR-3622a-3p, hsa-miR-3622a-5p, hsa-miR-3622b-3p, hsa-miR-3648,
hsa-miR-3650, hsa-miR-3652, hsa-miR-3657, hsa-miR-3658, hsa-miR-3659, hsa-miR-365a-5p, hsa-miR-365b-5p, hsa-miR-3662, hsa-miR-3664-5p, hsa-miR-3666, hsa-miR-367-5p, hsa-miR-3672, hsa-miR-3675-3p, hsa-miR-3679-3p, hsa-miR-3680-3p, hsa-miR-3680-5p, hsa-miR-3681-3p, hsa-miR-3682-3p, hsa-miR-3686, hsa-miR-3688-3p, hsa-miR-3688-5p, hsa-miR-3689a-3p, hsa-miR-3689b-3p, hsa-miR-3689c, hsa-miR-369-3p,
hsa-miR-3690, hsa-miR-3692-3p, hsa-miR-371a-5p, hsa-miR-371b-5p, hsa-miR-372-3p, hsa-miR-372-5p, hsa-miR-373-3p, hsa-miR-373-5p, hsa-miR-374a-5p, hsa-miR-374b-5p, hsa-miR-375-3p, hsa-miR-376a-2-5p, hsa-miR-376a-3p, hsa-miR-376a-5p, hsa-miR-376b-3p, hsa-miR-378a-5p, hsa-miR-381-3p, hsa-miR-382-5p, hsa-miR-383-3p, hsa-miR-383-5p, hsa-miR-3912-5p, hsa-miR-3913-3p, hsa-miR-3913-5p, hsa-miR-3922-3p, hsa-miR-3925-3p,
hsa-miR-3926, hsa-miR-3929, hsa-miR-3941, hsa-miR-3944-5p, hsa-miR-3974, hsa-miR-3977, hsa-miR-409-3p, hsa-miR-412-3p, hsa-miR-424-3p, hsa-miR-4252, hsa-miR-4257, hsa-miR-4261, hsa-miR-4267, hsa-miR-4269, hsa-miR-4271, hsa-miR-4273, hsa-miR-4274, hsa-miR-4279, hsa-miR-4281, hsa-miR-4282, hsa-miR-4284, hsa-miR-4295, hsa-miR-4299, hsa-miR-4306, hsa-miR-4319,
hsa-miR-4324, hsa-miR-4328, hsa-miR-433-5p, hsa-miR-4421, hsa-miR-4422, hsa-miR-4423-3p, hsa-miR-4423-5p, hsa-miR-4425, hsa-miR-4430, hsa-miR-4433a-3p, hsa-miR-4435, hsa-miR-4438, hsa-miR-4439, hsa-miR-4446-5p, hsa-miR-4447, hsa-miR-4456, hsa-miR-4458, hsa-miR-4465, hsa-miR-4468, hsa-miR-4469, hsa-miR-4470, hsa-miR-4472, hsa-miR-4475, hsa-miR-4477b, hsa-miR-4478,
hsa-miR-4486, hsa-miR-4487, hsa-miR-4490, hsa-miR-4495, hsa-miR-4500, hsa-miR-450a-1-3p, hsa-miR-450b-3p, hsa-miR-450b-5p, hsa-miR-4519, hsa-miR-451b, hsa-miR-4524a-3p, hsa-miR-4524b-3p, hsa-miR-4525, hsa-miR-4530, hsa-miR-4537, hsa-miR-454-3p, hsa-miR-4540, hsa-miR-4635, hsa-miR-4638-3p, hsa-miR-4638-5p, hsa-miR-4639-3p, hsa-miR-4644, hsa-miR-4645-5p, hsa-miR-4648, hsa-miR-4649-3p,
hsa-miR-4649-5p, hsa-miR-4650-5p, hsa-miR-4651, hsa-miR-4652-3p, hsa-miR-4652-5p, hsa-miR-4654, hsa-miR-4658, hsa-miR-4659a-5p, hsa-miR-4659b-5p, hsa-miR-4662a-5p, hsa-miR-4663, hsa-miR-4665-5p, hsa-miR-4666a-3p, hsa-miR-4667-3p, hsa-miR-4667-5p, hsa-miR-4668-3p, hsa-miR-4669, hsa-miR-4673, hsa-miR-4677-5p, hsa-miR-4680-5p, hsa-miR-4682, hsa-miR-4683, hsa-miR-4684-3p, hsa-miR-4684-5p, hsa-miR-4693-3p,
hsa-miR-4696, hsa-miR-4698, hsa-miR-4700-5p, hsa-miR-4701-5p, hsa-miR-4705, hsa-miR-4709-3p, hsa-miR-4711-5p, hsa-miR-4712-3p, hsa-miR-4713-3p, hsa-miR-4713-5p, hsa-miR-4715-3p, hsa-miR-4716-5p, hsa-miR-4717-3p, hsa-miR-4722-3p, hsa-miR-4722-5p, hsa-miR-4723-5p, hsa-miR-4725-3p, hsa-miR-4725-5p, hsa-miR-4726-3p, hsa-miR-4728-5p, hsa-miR-4729, hsa-miR-4731-5p, hsa-miR-4732-3p, hsa-miR-4732-5p, hsa-miR-4733-5p,
hsa-miR-4736, hsa-miR-4740-3p, hsa-miR-4743-3p, hsa-miR-4755-3p, hsa-miR-4755-5p, hsa-miR-4757-5p, hsa-miR-4762-3p, hsa-miR-4762-5p, hsa-miR-4763-3p, hsa-miR-4764-5p, hsa-miR-4768-3p, hsa-miR-4769-3p, hsa-miR-4769-5p, hsa-miR-4772-3p, hsa-miR-4775, hsa-miR-4776-3p, hsa-miR-4777-3p, hsa-miR-4778-3p, hsa-miR-4781-3p, hsa-miR-4786-3p, hsa-miR-4786-5p, hsa-miR-4789-3p, hsa-miR-4789-5p, hsa-miR-4790-3p, hsa-miR-4793-3p,
hsa-miR-4794, hsa-miR-4795-5p, hsa-miR-4796-3p, hsa-miR-4797-5p, hsa-miR-483-5p, hsa-miR-484, hsa-miR-485-5p, hsa-miR-487a-5p, hsa-miR-487b-5p, hsa-miR-488-3p, hsa-miR-489-3p, hsa-miR-490-3p, hsa-miR-491-5p, hsa-miR-493-5p, hsa-miR-494-3p, hsa-miR-497-3p, hsa-miR-498-5p, hsa-miR-5006-3p, hsa-miR-500a-5p, hsa-miR-5010-5p, hsa-miR-5011-5p, hsa-miR-502-3p, hsa-miR-502-5p, hsa-miR-503-5p, hsa-miR-504-3p,
hsa-miR-504-5p, hsa-miR-505-3p, hsa-miR-507, hsa-miR-508-5p, hsa-miR-5087, hsa-miR-5089-5p, hsa-miR-5100, hsa-miR-512-3p, hsa-miR-513c-5p, hsa-miR-514a-5p, hsa-miR-514b-5p, hsa-miR-515-5p, hsa-miR-516a-3p, hsa-miR-516b-3p, hsa-miR-5189-3p, hsa-miR-5189-5p, hsa-miR-518a-5p, hsa-miR-5193, hsa-miR-5195-5p, hsa-miR-519a-3p, hsa-miR-519b-3p, hsa-miR-519c-3p, hsa-miR-519d-3p, hsa-miR-519e-5p, hsa-miR-520a-3p,
hsa-miR-520b-3p, hsa-miR-520c-3p, hsa-miR-520d-3p, hsa-miR-520d-5p, hsa-miR-520e-3p, hsa-miR-520g-3p, hsa-miR-520h, hsa-miR-522-3p, hsa-miR-524-5p, hsa-miR-526b-3p, hsa-miR-526b-5p, hsa-miR-527, hsa-miR-532-3p, hsa-miR-541-3p, hsa-miR-544b, hsa-miR-548ac, hsa-miR-548ae-3p, hsa-miR-548ah-3p, hsa-miR-548ah-5p, hsa-miR-548aj-3p, hsa-miR-548am-3p, hsa-miR-548aq-3p, hsa-miR-548at-5p, hsa-miR-548az-5p, hsa-miR-548bb-3p,
hsa-miR-548d-3p, hsa-miR-548h-3p, hsa-miR-548j-3p, hsa-miR-548m, hsa-miR-548n, hsa-miR-548s, hsa-miR-548t-5p, hsa-miR-548v, hsa-miR-548x-3p, hsa-miR-548z, hsa-miR-550a-3-5p, hsa-miR-550a-5p, hsa-miR-550b-2-5p, hsa-miR-551b-5p, hsa-miR-552-5p, hsa-miR-557, hsa-miR-5571-5p, hsa-miR-5582-5p, hsa-miR-5584-3p, hsa-miR-5584-5p, hsa-miR-5586-3p, hsa-miR-5586-5p, hsa-miR-5589-5p, hsa-miR-5590-3p, hsa-miR-5590-5p,
hsa-miR-561-3p, hsa-miR-561-5p, hsa-miR-564, hsa-miR-5681a, hsa-miR-5692a, hsa-miR-5692b, hsa-miR-5692c, hsa-miR-5693, hsa-miR-5696, hsa-miR-5697, hsa-miR-5698, hsa-miR-5699-3p, hsa-miR-570-3p, hsa-miR-5701, hsa-miR-573, hsa-miR-574-5p, hsa-miR-576-3p, hsa-miR-578, hsa-miR-579-3p, hsa-miR-580-3p, hsa-miR-584-3p, hsa-miR-587, hsa-miR-588, hsa-miR-590-3p, hsa-miR-591,
hsa-miR-593-3p, hsa-miR-595, hsa-miR-603, hsa-miR-605-5p, hsa-miR-6073, hsa-miR-6077, hsa-miR-608, hsa-miR-6089, hsa-miR-612, hsa-miR-613, hsa-miR-6134, hsa-miR-615-3p, hsa-miR-616-3p, hsa-miR-616-5p, hsa-miR-6165, hsa-miR-619-5p, hsa-miR-621, hsa-miR-622, hsa-miR-625-3p, hsa-miR-625-5p, hsa-miR-638, hsa-miR-640, hsa-miR-641, hsa-miR-642a-5p, hsa-miR-642b-5p,
hsa-miR-644a, hsa-miR-649, hsa-miR-6499-3p, hsa-miR-6500-3p, hsa-miR-6501-3p, hsa-miR-6501-5p, hsa-miR-6504-3p, hsa-miR-6504-5p, hsa-miR-6506-5p, hsa-miR-651-3p, hsa-miR-6512-3p, hsa-miR-6513-3p, hsa-miR-6513-5p, hsa-miR-653-5p, hsa-miR-654-5p, hsa-miR-660-3p, hsa-miR-661, hsa-miR-664a-3p, hsa-miR-664a-5p, hsa-miR-664b-3p, hsa-miR-665, hsa-miR-670-5p, hsa-miR-6715b-5p, hsa-miR-6720-5p, hsa-miR-6721-5p,
hsa-miR-6727-3p, hsa-miR-6728-3p, hsa-miR-6729-5p, hsa-miR-6730-5p, hsa-miR-6731-5p, hsa-miR-6735-3p, hsa-miR-6736-3p, hsa-miR-6739-3p, hsa-miR-6741-3p, hsa-miR-6742-3p, hsa-miR-6742-5p, hsa-miR-6744-3p, hsa-miR-6744-5p, hsa-miR-6746-5p, hsa-miR-6747-3p, hsa-miR-6756-5p, hsa-miR-6758-3p, hsa-miR-6761-5p, hsa-miR-6763-5p, hsa-miR-6764-5p, hsa-miR-6766-5p, hsa-miR-6767-3p, hsa-miR-6771-3p, hsa-miR-6771-5p, hsa-miR-6772-5p,
hsa-miR-6778-3p, hsa-miR-6779-5p, hsa-miR-6780a-5p, hsa-miR-6780b-5p, hsa-miR-6782-5p, hsa-miR-6783-3p, hsa-miR-6783-5p, hsa-miR-6785-5p, hsa-miR-6787-3p, hsa-miR-6788-5p, hsa-miR-6789-3p, hsa-miR-6790-5p, hsa-miR-6791-3p, hsa-miR-6794-3p, hsa-miR-6796-5p, hsa-miR-6799-5p, hsa-miR-6806-5p, hsa-miR-6807-5p, hsa-miR-6808-5p, hsa-miR-6810-5p, hsa-miR-6817-5p, hsa-miR-6818-3p, hsa-miR-6823-5p, hsa-miR-6825-5p, hsa-miR-6827-5p,
hsa-miR-6829-3p, hsa-miR-6830-5p, hsa-miR-6831-3p, hsa-miR-6832-3p, hsa-miR-6832-5p, hsa-miR-6835-3p, hsa-miR-6840-3p, hsa-miR-6844, hsa-miR-6847-5p, hsa-miR-6849-3p, hsa-miR-6850-3p, hsa-miR-6852-5p, hsa-miR-6860, hsa-miR-6864-3p, hsa-miR-6868-3p, hsa-miR-6869-3p, hsa-miR-6870-5p, hsa-miR-6871-5p, hsa-miR-6872-3p, hsa-miR-6873-5p, hsa-miR-6878-3p, hsa-miR-6881-5p, hsa-miR-6882-5p, hsa-miR-6883-5p, hsa-miR-6884-3p,
hsa-miR-6884-5p, hsa-miR-6885-3p, hsa-miR-6888-3p, hsa-miR-6888-5p, hsa-miR-6889-3p, hsa-miR-6890-3p, hsa-miR-6892-3p, hsa-miR-6893-5p, hsa-miR-6895-3p, hsa-miR-7-5p, hsa-miR-7106-5p, hsa-miR-7107-5p, hsa-miR-7111-5p, hsa-miR-7112-3p, hsa-miR-7150, hsa-miR-7151-3p, hsa-miR-7152-5p, hsa-miR-7153-5p, hsa-miR-7155-3p, hsa-miR-7156-5p, hsa-miR-7160-5p, hsa-miR-7162-3p, hsa-miR-7162-5p, hsa-miR-744-3p, hsa-miR-744-5p,
hsa-miR-759, hsa-miR-760, hsa-miR-766-3p, hsa-miR-767-5p, hsa-miR-769-3p, hsa-miR-7703, hsa-miR-7843-3p, hsa-miR-7844-5p, hsa-miR-7845-5p, hsa-miR-7852-3p, hsa-miR-7853-5p, hsa-miR-7856-5p, hsa-miR-7977, hsa-miR-8052, hsa-miR-8062, hsa-miR-8063, hsa-miR-8064, hsa-miR-8068, hsa-miR-8069, hsa-miR-8076, hsa-miR-8077, hsa-miR-8079, hsa-miR-8085, hsa-miR-8087, hsa-miR-8089,
hsa-miR-8485, hsa-miR-873-3p, hsa-miR-873-5p, hsa-miR-876-5p, hsa-miR-877-3p, hsa-miR-887-5p, hsa-miR-891a-3p, hsa-miR-892c-5p, hsa-miR-92a-2-5p, hsa-miR-92a-3p, hsa-miR-92b-3p, hsa-miR-92b-5p, hsa-miR-93-3p, hsa-miR-93-5p, hsa-miR-939-3p, hsa-miR-939-5p, hsa-miR-940, hsa-miR-943, hsa-miR-98-3p, hsa-miR-98-5p

microRNA set: protein glycosylation (GO:0006486)
